# FOXP2 (part 1 of 4)

Organism: Homo sapiens
Source: Harmonizome dataset ENCODE Transcription Factor Targets
Set type: transcription factor
Association: target gene-transcription factor associations by binding of transcription factor near transcription start site of gene
Measurement: transcription factor DNA-binding by ChIP-seq

forkhead box P2. This gene encodes a member of the forkhead/winged-helix (FOX) family of transcription factors. It is expressed in fetal and adult brain as well as in several other organs such as the lung and gut. The protein product contains a FOX DNA-binding domain and a large polyglutamine tract and is an evolutionarily conserved transcription factor, which may bind directly to approximately 300 to 400 gene promoters in the human genome to regulate the expression of a variety of genes. This gene is required for proper development of speech and language regions of the brain during embryogenesis, and may be involved in a variety of biological pathways and cascades that may ultimately influence language development. Mutations in this gene cause speech-language disorder 1 (SPCH1), also known as autosomal dominant speech and language disorder with orofacial dyspraxia. Multiple alternative transcripts encoding different isoforms have been identified in this gene.[provided by RefSeq, Feb 2010] (NCBI Entrez Gene Database, 93986)

Genes (10897):
RBMS1, H2AZ2, IFT56, PTCD2, DLG2, GINM1, UFL1, SPATA33, MYBL1, PAQR4, CISD1, MIR143, POLR3E, NXPH3, SELENOT, GCH1, SAXO6, EMX2, USP9X, FLT3LG, PLEKHH3, CUL4A, SMNDC1, TSPAN6, HNRNPR,
CEP350, BCAT2, FHL2, CMTM7, UBE2D1, KDELR3, GPBP1L1, MIR3960, NRG2, SNX29, MRPL50, IRX1, IGSF3, MIR1208, KIFAP3, AVEN, ANGEL1, ZNF276, RP9P, CARS1, VPS9D1, FOXM1, LRRC58, DDX47, ZBTB44,
RPP25, ZNF3, NUP42, DUSP12, FAAP100, RAB30, GATB, MICU2, OSGEPL1, EHD3, YTHDC1, HEXIM1, TNS3, HERPUD2, MKRN2, BOLA2B, SLC35B4, GLIPR1L1, NOM1, SLC12A7, METTL27, GPC4, PXMP4, DEPDC7, ARFGEF3,
TAF13, POLE3, WASHC1, HELZ, MRPS5, SENP3, WDR48, RSU1, DPH7, GADD45A, IGFBP5, SMG9, FADS2, PROCA1, NDRG1, DDX10, DYRK2, CCDC102B, B9D2, ATAD2, RRN3P2, ANKRD28, STX2, ATG7, SMARCA5,
GRIN3A, WDR75, MIR3180-5, TYW2, CTDSP2, NDST3, BRCA2, TXNDC11, NUP214, NEUROD2, GRB10, RPAP3, SNAR-A7, ALDOA, MLLT3, SLC1A3, FBXO8, SCAMP3, PPP2R5A, TRIB1, ERMP1, ST6GAL2, RBMX, FDXACB1, TIAM1,
RPL35, HSDL2, CBX5, ARL15, PTK2B, ZFAND6, SCGN, CREB3, FANCI, PRRG2, SUGP1, ZNF414, PEAK3, VPS54, PIGC, TSEN34, MYO1D, CDK9, FKBP4, RIOK3, CDC14B, ZNF250, TDP2, SRA1, DTD1,
JMY, PDCD11, ABHD4, ANXA11, DNAAF8, EXOSC6, NANS, COP1, GPAA1, CFAP57, TRPM7, ACTR1A, ANKRD17, DIP2C-AS1, LOC728554, SUDS3, VPS4A, GXYLT1, ASF1A, SH3TC1, PLEKHG4, ARSI, COPS2, EGR4, LOC440700,
CLPTM1L, POU3F2, DBF4B, TCIRG1, FLRT2, SYS1-DBNDD2, UTP15, MSMO1, MRPL17, CLP1, CDK12, VEZT, FARS2, TBCEL, ZNF518A, ID3, TUT4, RALA, FAM167A, ARRDC3, SEC63, EIF3I, ZC3H18, STK4, ATP6V0CP3,
POGK, MLEC, POLR2J4, ARAP3, OIP5, ADAMTSL5, TP53BP1, MRPL43, DDTL, SZT2, ZBTB40, SYNRG, RPL22, AMER3, SARS1, HASPIN, CPPED1, TATDN2, EXD1, TPGS2, YWHAG, ABCA15P, DEFB113, CHTOP, MAST1,
PRKD2, TMEM129, PMS2P3, ADAMTS4, DYNC1LI2, CLDN7, PPP4R3B, TSLIG3B, EPHA4, MTHFD2, RASA1, ADA, SSPOP, TRIM56, CXCL12, MBD3, LIPH, C11orf24, LOC284648, PDGFRA, TRAPPC9, NSMCE4A, RPSA, PSMC3IP, FTO,
VPS72, MYH9, CCDC92, CPLX2, TSSC4, MRPL58, SDE2, MAMSTR, SPEN, CEP57, KRCC1, NBPF1, TLE5, ETV4, TMEM145, SUB1, RBM26, WASF3, MEF2A, TINF2, ZNF473, HAUS8, SNTG1, PPIH, PLD2,
CWF19L2, LOC440434, TFE3, MIR3613, RPS6KC1, MYPN, ORMDL1, PLA2G4C, RXYLT1, ARF3, ABCA6, OVCA2, AKTIP, XPC, CPXM1, TNFAIP8, BIRC5, ISCU, MIR4521, SEPT5-GP1BB, CDC42BPB, DUSP10, KCTD18, POLRMT, SPATS2L,
CDH2, RPS12, PLEKHA3, AVL9, TMEM14C, ZFYVE21, EP300, RRBP1, MIR3154, SYN1, USP6NL, PCNA-AS1, RPS13, SH3PXD2B, RANGRF, BOK-AS1, CLCN3, KREMEN1, RNGTT, PCOLCE, SNORA16A, PA2G4, DLEC1, TRIM65, POLK,
UQCR11, HIPK3, UNC5C, RBPMS, MIR4658, H1-0, CAMTA1, ANKRD13C, KAT7, DUX4L8, OLMALINC, MMP11, LYSMD2, SNX25, ERO1B, NIPAL3, FN3KRP, ZNF441, GABPB1, PXDN, ARAP1, LOC648987, PRPF39, HLX, ANP32B,
PSMC2, SGMS1, ADGRB2, LONRF2, KCTD11, FPGT, MIDN, SIK2, ADAMTS6, SCYL3, MISO1, CTNNA1, KBTBD4, SEMA5A, IRF1, WDR5B, C9orf78, DPYD, EVC, BMPR2, SNAR-A8, GEMIN4, GPHN, TSPYL4, ALG10B,
TPTE2P6, PUS7, AK8, C19orf44, KLC2, POLR2H, FIRRM, VEZF1, STAT2, FAM177A1, PRKACB, CLTC, RASA4, MARVELD1, COX5A, MACROH2A1, WDR35, PRCC, SIRT6, TRIM62, WTIP, ZNF292, ADAT3, ZNF517, EXOSC2,
MARCHF2, LMBR1, LOC100507501, TRIO, LOC100289230, BCAR1, TET2, SLC33A1, ITM2B, MNS1, DNAJB2, EXTL2, POLR3K, ADPRHL1, LOC401052, TBKBP1, MOCS2, RASGRP2, TOMM40, HCFC1, MLANA, SMCR8, SAP18, FAM135A, MAP2K7,
NFATC4, SCARNA13, CD2AP, ZNF547, PHLDA2, YWHAE, PGLS, BEST1, ESPL1, KCNE4, SOAT1, RGL1, GIGYF2, KDM8, CLK1, EIF3C, DDX46, ANKHD1-EIF4EBP3, GHR, CCM2, BABAM2, TCF24, MAPDA, RNASEH2C, NBR1,
C3orf62, IMPDH1, ODR4, MCCC2, ASTE1, NDUFAF4, PTPRG, DCUN1D3, LIN7C, EDF1, DNAJB12, CDC5L, GART, ZNF521, BORCS8, ADGRA2, FOXJ3, TBX6, CRYZL1, ABI1, ZNF263, KIAA0753, LLPH, MIR4781, NDUFAF3,
TARDBP, IKZF2, RAB27B, TMEM97, SCG2, SREBF2, NXT2, MAGEA2, MTHFS, UBTD2, PXYLP1, GOPC, MIR770, RBM5, CTC1, SMARCD2, ELAVL3, SKIC3, SMAD5, TMOD2, GJD3, BEST4, JPT1, CCDC144BP, SNHG7,
FES, SCRIB, DLG1, H2BC7, HOXD8, CCDC74B, SPAG5, APOA5, IGFL4, RBMS2, TMEM135, NUP155, ATP6V1B2, ATP6V0E1, GALK1, SEPHS2, LMBR1L, CCZ1, SKA3, RADIL, KPNA1, CNN3, IVD, ZBTB47, NDUFB3,
GRAMD1B, MTIF3, DNTTIP1, ARL16, ARL8A, PFN2, VCF2, CDC42, BCL7A, GSE1, LASP1, COX7C, CEP70, TXNL1, BORA, MRPS21, ZNF304, INSM2, DNAJC8, TMEM268, MVD, SPECC1, USB1, SPATA24, CBX1,
ARSA, WAC, CCDC157, GAB1, SRSF10, LOC388242, RPL12, FLJ42627, MIR639, KLHL11, NPTXR, EZH1, THAP4, GJC1, RUNDC3B, TMSB10, CCDC71, PBX1, TGFBR2, MED4, TESMIN, GET4, ARHGAP27P1, TOMM7, HERC1,
TMEM54, SYNJ2BP-COX16, ADGRL2, ARL5B, LRCH3, ZDHHC5, PHACTR4, LRRC1, EFR3B, HSP90B1, STXBP4, CTPS1, UBE2E2, CMPK1, NUMA1, CXXC4, FAM229B, CSTF3, CCDC97, AGPAT3, KDM3A, CATSPER2P1, CEBPG, ZMYM1, ZDHHC24,
CAD, SNORD28, EVI5L, AZI2, TRA2B, ELK1, PKIB, SNX5, AP3B1, FAM120B, RAB37, NSF, KIF27, LOC727710, RSRC1, PLCB4, PDLIM4, AXL, MSANTD4, ASCC2, IFT57, TATDN1, SLC26A2, KHDRBS1, SMN2,
LINC00473, FOXK2, PPAN-P2RY11, FGF22, EDC3, RIBC2, CYP26A1, TFAM, NT5DC1, SORL1, ULK4, RNF34, KCTD12, MLLT11, ITGB3BP, CDK17, YPEL4, CST3, GGA2, TOB1, GLUD1, PMM2, LOC389247, ZNF497, MRC2,
MORN2, MIR4466, FIGN, PMF1-BGLAP, NMRAL1, PACS1, NDFIP1, PYM1, SYP, PTMA, RBKS, CORO7, RTF2, TBC1D4, ATIC, EDRF1, COA8, TTC7A, C1orf56, ARHGDIB, ITGA9, MRTO4, FAM47E-STBD1, USP42, CNOT2,
CAGE1, KLHL7, GNG11, FERMT2, MYADML, EIF5, ZNF341, TRIM44, MRPL24, SAMD5, MRPS2, SGO2, TM4SF1, TMEM101, GRIN2C, BTBD9, TRMT10C, RGL2, CTIF, FNDC3B, H3C2, HYPK, LRRC8B, LINC00265, DOCK1,
MTRNR2L8, RCE1, ISLR2, PSAT1, TIMM8B, ELAPOR1, NDUFS8, SAAL1, AP2M1, HRAS, NSUN3, STARD10, FAM86HP, CASP8AP2, MEX3A, MEN1, PALS1, ENTREP3, FMNL3, TULP3, PER2, PINK1, GRIA4, BMS1P4, FIP1L1,
FLVCR1-DT, CRH, POLR2B, RNF149, WDFY2, AGBL5, ELN, SPTBN2, ZBTB1, PAXIP1, SETDB1, SP4, ESS2, PTPDC1, FAM171A2, PLPP6, PPARD, FOXP2, GATD1, YIPF4, LINC00235, DNAJC27-AS1, NPL, LINC02716, ALKBH5,
RPL13, RTTN, TBC1D19, C8orf33, SESN3, STX7, UHRF2, BICDL3P, PAXBP1, NDST4, GLI1, PCNX1, AATF, ALG5, MRPL39, OLA1, GLUD2, ZNF136, TAB1, PHAX, TRIT1, NF2, ZNF230, SFT2D2, PPA1,
RAET1E, CYB5A, SLC30A5, MIR4784, GPSM1, ACVR1B, NPPA-AS1, STK17B, HIPK1, TMEM50A, FOXO3, TMEM216, AAR2, LOC100505549, YBX2, ACADSB, ZNF155, DNMBP, PRPF18, STIP1, SNX33, CCDC87, TBC1D31, ZNF121, JADE2,
GAL3ST2, RELA, NKD2, TTC38, RCC1L, FBXO30, NBAS, RUMY4, PAGR1, NAB1, NLRP1, UBXN2A, LCA5L, LBX2, DNAJB1, SGSM1, TMEM69, RHBDD2, NAPEPLD, SMA4, WTAP, RCBTB1, RAB4B, ACTR3B, C21orf91-OT1,
KNL1, MYO1C, SNAPC3, THAP10, SH3GL3, UBE2G2, FAM149B1, DDX20, LOC643770, KCNC3, ZNF397, DMAP1, COLEC11, RFPL3, CFAP58, NEU1, ANKRD24, SLC35E4, E2F2, COMP, COX7A2L, FLJ39080, TCFL5, MRPL45, POLR2E,
PGAP3, DOC2A, SLC9B2, GDAP2, FLJ30679, CEP85L, PCYOX1, MED10, H2BC5, C19orf48P, CBLN3, LMTK3, PARS2, CDKL1, SLC29A1, THAP11, DCAF6, ROBO4, SNAR-A3, TTYH2, ITSN1, RTN4RL2, SYNJ2BP, PPAT, SPRY4,
STXBP3, NT5C3A, LOC729970, GRID2, SLC39A6, HIF1A, RECQL, MTRFR, RIMBP3, TPRG1L, MBLAC2, OSBPL3, GULP1, ZNG1A, POP7, SPTAN1, PEX6, RNF126, IFT46, GDAP1, FAM227B, CPSF2, APH1A, PPA2, RMI2,
FBXW7, KRI1, SLC7A6OS, ID4, ARIH1, ZNF16, MIR4795, PHF23, RASL11B, MAP4K1, DCAF8, C5AR2, DMWD, DKKL1, MRPS18A, UBE2W, SLC67A1-AS, H2AC25, CREM, SLC25A39, CDH24, NFIA, BAZ1B, DUSP28, CALM1,
ABHD15, SCN9A, NR1H3, BLOC1S2, MGC12916, DNAJA3, NAA50, IFT54, EEF1AKMT2, MIR3621, RAET1G, ETFA, THEM4, SERF2-C15ORF63, LRRC23, IRF7, POLD1, TAF15, MTNR1A, SNORD58A, RAB5B, XRN1, CAPZA2, ASXL2, RBM26-AS1,
COQ10B, MIR1-1, UBQLN4, SEPSECS, TIPE1, SRP68, H4C16, NUP62, SMC5, ANXA7, MPRIP, GLG1, ZFP1, LONRF1, LEMD2, DLC1, FAHD2B, MAP3K9, CUEDC2, MEX3B, PSRC1, ARF4, CTDP1, MOB2, WNT2B,
CDKN2AIP, CCDC15, METRN, REEP5, LOC100287042, LOC100506688, SEPTIN6, RABGGTA, ACSL1, HYKK, HSPA6, MIR148A, MMP16, NOL12, LOC729506, EP400P1, LOC645434, HSD17B1, MAPKAPK3, RPL28, MIR3178, AHNAK2, KLHL15, CD58, UNC5B,
TRMT10A, PMS2P5, NABP1, RAB3IP, MICAL2, DUS4L, CEP43, JOSD1, OGFOD2, RPL13A, PARVA, TGFA, PLAAT1, PPP2R3A, SH2B2, ZNF184, SECISBP2L, ADSS2, EPHB3, BET1, EFCAB14, RBM12B, PLXNA2, CIAO2A, PSMA1,
PCSK5, SLC25A46, UPK2, FBXO25, HDAC10, CIAO3, MYO6, EGR2, PEMT, SERBP1, RNF103-CHMP3, ARHGAP26, BRD3, BLVRB, PXK, MIR345, ADAM28, CCNH, RHBDF1, LRBA, AHI1-DT, PTCD1, PDE6D, BRPF3, F2RL1,
TMX1, MIR22, UBE2O, MAPRE1, FGD4, LAPTM4A, BLOC1S5, HSD11B2, PLCB1, NUDT15, IQGAP2, SLC2A4, MTFR2, PRDM6, FARSB, PSTK, EFNB1, DNAAF19, ASB6, SLC25A6, LOC728739, B9D1, RTKN, MTF1, MFSD2A,
IPO7, PDGFD, NAA16, CD276, CSGALNACT2, KCNK2, IER5, CCNB1, RP9, POLG, CPSF6, DNAJC18, PGAM1, CDCA7L, POLDIP3, PKDCC, FEM1A, NUDCD3, ABLIM3, SPRED1, DUSP7, BRWD1, SYPL1, ACAT1, RLF,
TOLLIP, CDCA2, GDE1, LINC02909, MLLT1, CYSRT1, USP45, CACHD1, C2orf15, TTC13, NCEH1, RFK, DNAJC4, BCL7C, LAMTOR3, DPYSL5, LOC100507250, ZNG1E, NDUFAF8, PRDM4, GUK1, BIRC6, RPS6KB2, SUGT1, ZFAS1,
ARL6, HNRNPA3, MZF1, CAMK2G, PIGO, TXLNB, PRPS2, ROCK1, GSK3A, NEMF, SLC66A3, TTC17, PDXK, COA3, TOMM22, PDK2, STAMBPL1, CAP1, TBL1XR1, LBX1, TMEM230, PRPF40A, UGGT2, KTI12, RECQL4,
GREB1L, KMT5C, DDIT3, LOC100129046, CENPW, USP13, WDR91, FIG4, HECW2, C14orf39, TMED7, FSIP2, THAP9, LRRC8D, ARHGAP19-SLIT1, PUS10, CRPPA, GATC, CTF1, REXO1, PEG10, SRP19, FLJ42351, VPS29, ARL14EP,
SMAP1, UQCRFS1, PANX1, CAP2, URGCP, BLOC1S1-RDH5, HINT3, SPICE1, ZNF500, EVA1A, TERF2IP, PAK2, CSF1, CPT2, FOXJ2, SNORD50A, TCEA2, UFSP2, CAMTA2, LPIN1, RBM25, SHOC2, RAC2, UBA3, NR4A3,
MDGA1, FAM53C, PSD, ADM2, ZHX1-C8orf76, ZFAND4, GPALPP1, KIF3C, FSTL4, KCNK9, ABLIM2, PKIG, MIR4787, CCN1, VSIG10, CTNNBIP1, LOC728743, XPNPEP3, SNORA48, PHYH, ZNF555, LONP2, DDX21, KRTCAP2, PLPP3,
SNHG11, LOC100130691, VIPAS39, PSENEN, AGK, CRACR2A, AP1B1, TMEM41A, TMEM39A, HEATR1, SCARA3, NKX6-1, SLC12A2, SLC25A45, EXOC6B, SUPT4H1, NMD3, TMEM221, XKR7, ITGB1, NOL6, SLC35F6, DYRK3, NSUN5P1, DOC2GP,
DDX1, ZBED8, SFXN5, MRPL37, CTBS, MIR586, DNAJB9, CYP24A1, ATOSA, RBBP8, UPF1, TUBGCP3, BMP3, MAP3K11, SLC26A11, DPF1, USP15, FBXL4, FLOT2, MARCKS, PCCA, KATNIP, EIF3G, MED26, NAA30,
RWDD3, ESRRA, URB1-DT, MASTL, FANCD2, ABTB2, USP16, NDUFA10, JRK, RAB11B, SNRNP35, PTPA, BLM, SIM1, STMN1, FAM66E, MIR4485, DCPS, PTPN18, HGF, TMEM250, RNF7, RPL32P3, TMCC2, FBXW4,
EIF4G3, AGFG2, WDR33, SPAST, ERLIN2, SSU72, IDNK, NNT, TRIM46, MTDH, MED21, P2RX2, SPRING1, MITF, FAXC, FNDC3A, SNORD59A, MOK, USP35, CASP2, WDR55, SFSWAP, LIMS1, MAP2K2, DCK,
TM2D1, AP1S1, MPV17L2, CENPQ, PCSK2, GINS3, IPMK, RNASEH1, HMMR, PMS2P1, PRMT9, PRAME, NSDHL, CENPBD1P, EVA1B, ITPKC, DUSP11, TBC1D16, SREK1, ARGLU1, TAF6L, PRRG1, RBM48, HMOX2, NOMO1,
WARS2, TET1, PYGL, TMEM117, WDR7, SLC44A1, ATL3, XRCC2, TXNIP, MACIR, THAP3, JAG1, PGBD1, FAM241B, MIR150, PSG10P, PIAS2, DCTN6, ZBTB26, BLOC1S1, AFF4, SNX9, MRPS31, CDC20, LOC646938,
SNORD15A, NOL7, OPN3, GMPPA, VCPIP1, PET117, EMC4, PDF, SMURF1, KDM2A, GDI2, FDFT1, FBXW9, BCL10, DTD2, ANAPC11, ADARB1, TBC1D22A, CWC27, NDUFS4, CDC7, CLCN6, ECI1, COLEC12, AFTPH,
PSMD5, GLS, RNF13, WASH5P, BRMS1, ST6GALNAC4, ZNF286A, SNORA21, MIR4727, MIER1, TMEM63B, DKC1, MLX, SERTAD3, TRIM47, GLRX3, FDX1, MRNIP, NUBP2, EIF3J, EBF1, ZDHHC2, PCDHB11, DHFR, NAA38,
GLRX5, TMEM234, CCDC134, FSAF1, SPRY2, ELAVL1, MPG, SNORD24, CCDC24, TLL2, ERF, ATM, PMS2P4, CENPP, SF3A1, PDCL3, MED25, XG, RFFL, FAM86FP, PRRC1, EML6, SPARCL1, ZBTB16, SYT2,
PHKB, UGDH, PLOD2, MIR378D2, VPS18, JAK1, PHF13, RPS19, NFKBIB, CCSER1, LOC100506023, LOC100507557, DDHD2, MIR1914, UBE2Q1, LRRC61, POLQ, DCUN1D1, RPS29, SSR4, SLC49A3, SLC2A4RG, EMC7, CENPC, SART3,
SLC35B1, CRABP2, ABHD2, FAM162A, BCRP3, MSL3, HIP1, ANKRD16, JADE3, KDM1B, NKIRAS2, SNAP23, ATP5MF, MXD4, EEFSEC, CDH15, EIF3H, NEIL2, GABRB1, ADI1, FUZ, PTGES2, TMEM50B, FCMR, IDH3G,
LLGL2, PPM1N, CNNM3, PKN2, YPEL1, MAP1LC3B, CCNE1, CEP68, TCF25, UBE2Q2P1, PRICKLE2, TRNAU1AP, LINC00273, BAZ2A, NSUN5P2, DYNLL2, IL11, GORASP2, ARMC6, PDXDC1, CCT3, KIAA1586, CEP192, UQCRH, PHF1,
M6PR, FANK1, BCAS4, BRSK2, CFAP92, EIF4A1, CDS1, DAGLA, PEX5, LOC100131564, MIR3188, LOC148413, CPVL, ATP5PD, BECN1, TOP1, SAC3D1, FAM76A, METTL26, ABCA1, YAF2, TMEM209, MOGS, PARD3, ZGRF1,
UQCRQ, BOP1, RPL7A, FBXO24, NISCH, SMAD6, THAP7, METTL1, ZNF449, QTRT2, FHOD1, ZC3H15, TSPAN4, OTOF, KCNH1, IFT122, GEMIN2, MIR4785, PDE4D, VAMP2, ERMN, NOP9, DHX57, NSMCE2, C7orf57,
MYB, MRPL34, RSL24D1, NOL10, COMMD10, SPATC1L, CERT1, ESYT1, TRMT61B, ASH1L, CENPU, RAB2B, RAP1B, GPR88, NPHP3, JRKL, DONSON, RPS3, GLB1, PURB, ZNF148, GTF2H2C_2, LZTS2, RHPN1-AS1, TIGAR,
MIR4748, LOC653486, NBN, ZNF559, ARL14, TMEM134, DNM2, MIR3655, SLTM, CKAP2, NCAPD3, C1orf52, CERS5, BOK, MAF, PRKCE, DNAJB6, HECTD1, PPP1R2, METTL23, TUBD1, RAB22A, PALB2, LECT2, ZFC3H1,
ZNF252P-AS1, THRA, NUAK1, ADCK5, CRYBG1, CHD9, AMN1, STRN, DCUN1D4, MTO1, NUDT5, MIR1253, THAP2, UBL7, CTSA, DDX23, SRR, SLC16A5, LPCAT3, PTPN4, SAMD13, CYBC1, LOC113230, GABARAPL1, IDH3B,
VSTM2L, TRAF2, ATP10D, RPS24, BCL9, SMIM15, NT5M, PPHLN1, SPHK2, CPAP, GGACT, JMJD7-PLA2G4B, BBS1, MIR3663, PRSS30P, CLN5, RNU12, MARCHF4, SORD, VRK1, MT1X, ABCG4, HOXC6, HSPA8, ACP6,
G6PD, ORC3, PPP1R3C, MNX1, FAM50B, FBXL14, SEPTIN11, TEAD2, CRYM, LOC613038, GUSBP1, MAT2A, SLC5A3, ABCD1, BTN3A2, SNW1, TFRC, RANBP10, RMC1, MRPL4, IRX2, SNHG3, TRHDE, NRM, HTR2B,
NAIF1, SLC40A1, SGPP1, BAHD1, PBX4, BCL6, AKAP8L, USP32, STX11, IMP3, LOC400548, ARL6IP5, PDCD4, COL25A1, ZNF428, SLMO2-ATP5E, SSR3, GINS4, STX10, LOC153684, ANTXR2, KIF18B, AGA, LRRC46, CDKL3,
MRPL40, MAP1B, PDIA4, DUSP6, HERPUD1, SETX, PELI1, MAIP1, TEX261, GPX4, DOHH, TRIM25, BIRC7, LINC01547, ZNF22, CCDC152, LMTK2, LOC645166, RNF38, ERCC6L2, EDEM1, MAP1LC3B2, ARHGAP44, MAFG-AS1, EXOSC7,
RAB11FIP2, DMXL2, TMEM203, SLC41A1, TMEM95, NOL8, COX6A1, PPP1R12B, CNOT3, MCU, CCT4, KCTD20, ARFRP1, FAM86DP, RSPO2, GNB1L, UCK1, HAPLN3, FAM218A, SS18L1, TNS2, SMG7-AS1, MLF2, GRK5, SARS2,
ATP6V0D1, INTS7, CTDSP1, NTAN1, PTPRN2, BLTP3A, TEF, DBX2, SNORA13, VKORC1, EMC9, SCARNA17, DHRS3, HS3ST3B1, RPL22L1, CAMLG, LOC440600, ETF1, CDT1, SLC38A12, ABHD12, SNRPG, HOMER1, LOC100379224, PRICKLE1,
GTF2I, TFDP1, HNRNPAB, NUDT1, SLC25A19, UCHL1, USF3, WFDC3, PLXNA3, CENPA, ANKRD13A, LOC100129917, NIPSNAP3A, CELSR2, AEBP2, BAG5, GMFG, DDX18, EPB41L4B, ZNF275, RRAS, CREBL2, TAF2, SLC9A3-OT1, PHF20,
LSM14B, TAX1BP3, C21orf58, TMEM179B, BBS5, KRTAP5-5, PEX16, ALDH16A1, FERMT3, GRAPL, SNORD45C, PARP6, HSP90AB1, OSBPL1A, RAB3IL1, C2orf68, GABPB2, TENT5D, REST, CCDC80, CSK, CHUK, TRAF7, SH3RF1, CACNA2D2,
GM2A, RUSC2, PANX2, IPO8, SEC31A, KMT2E, PHF21A, PLEKHA2, UBE2Q2, TMED10, EIF3D, CD38, NDUFA7, RIPK2, WASHC4, GLMN, CILK1, PABPC1L, TAMM41, GCAT, MAN2A2, TCTN1, GAA, ZNF549, BRME1,
STUB1, FAT1, MIR3185, TADA1, GAS2L3, BAIAP3, SMPD4, CCNL1, PAQR3, CEP290, SPIDR, MARS2, DGKD, ETAA1, H1-10-AS1, MIR4740, PIK3R3, CPTP, BIRC3, PYGO1, RPUSD1, MTRNR2L10, NINL, LIMA1, LOC100131496,
CTCF, SMAD3, VPS4B, PSMB3, OSBPL10, CKAP2L, GPR19, ZCCHC9, PYGB, PTPRS, MCCC1, ACSF3, RPL27A, HCG11, MBD5, HAS3, SLC25A35, WFIKKN1, THAP7-AS1, MGC45800, MIMS2, NTNG1, CNKSR3, AIP, CCAR2,
FOLH1, CORO1C, TMC7, TFB1M, MARCHF1, SNORD75, PROSER2, LINC00597, SNORD45A, PIH1D1, PEX39, FOXD3, ITGB2, EPOR, KAT8, FHIP1B, FAM110B, TXNL4A, VASP, FANCL, C20orf203, RBAK-RBAKDN, DDX11L9, SRPRA, MED9,
SOCS2, DDX39B, GTPBP4, ADAT1, USP28, EIF2AK3, CSTPP1, KHNYN, UBE3A, WWOX, LIPG, LYPLA2, MIR4799, SNORA70, RFC3, P2RY11, LINC01546, INO80B, AVPI1, LOC643339, JAKMIP2, PSMB2, H3-3A, UBE2L3, DDX17,
TADA2B, SULT1C4, TGOLN2, PPP4C, GPR137B, DRAM1, SAP30L, CEACAM16, CYB5R3, MAP3K5, PLIN3, SAE1, ARHGEF12, LOXL1, CHD8, CEP55, ZC3H12C, POLR2J, AOPEP, ERGIC3, SLC39A9, DAAM2, REV3L, FBXL2, HTR7,
ORC4, CTDNEP1, GYG1, DYNC2LI1, PSMC5, KIAA0513, CDC73, SERPINB1, SLC49A4, ATOSB, PGM2, BORCS6, SLC2A11, TGDS, NPHP4, C4orf46, ATR, PPP5C, ERMARD, NAE1, MYH7B, POLD2, F2RL3, CCNT1, RIT1,
KHSRP, RGS2, CAMKMT, CDKN2B, INO80E, GPR137C, LY96, UBB, HMG20B, DNTTIP2, KHDC4, COMMD2, TMBIM4, NACC1, GADD45B, ORAI2, INPP5B, SNX1, MAN1A2, LNPK, BLMH, SART1, ZNF350, MRS2, EED,
MTUS1, PSMD6, FYN, P4HA2, MGAT4B, MSANTD2, STAG3L1, POLR2C, KCNQ3, FBXO48, PNKD, SLC35H1, BAD, IARS2, HDHD2, MYNN, DNAH6, CDC42EP4, LSM12, RNPEP, ST6GALNAC6, ACBD6, TOMM6, NHLRC1, SNORD60,
SOWAHA, EFHC1, NEK9, DBN1, LOC100272217, CCDC169, ANKIB1, ABCA17P, POLR1A, RSPH14, DEAF1, MIR3167, LRRC42, SPATA13, SORT1, NAPG, TMEM106C, ZMYM2, LIG3, RPS9, PIP5K1C, ZBTB41, PRC1, SPG11, MFSD12,
CD160, PAPSS1, LOC283335, MIR1292, TIMM23, RADX, RIPOR3, CNOT4, KDM5B, CDK5, LRRC59, KRT19P2, REPIN1, S100A13, MRPL27, ZNF410, AHCTF1, AARD, ATP1B3, RPL21P28, C9orf43, DAPK3, CYP2S1, TAF5, SSBP2,
SSTR1, ULK3, RNASET2, S100A4, LARS1, CCNYL1, OTULINL, UBALD2, COQ5, ITGB1BP1, LDLR, ABCC4, ANKRD42, ROR1, BAG2, APP, RBM43, H2AC18, NMI, NPRL2, SEC24B-AS1, OSTM1, BMPR1B, CCDC14, SKA1,
CEP126, TMEM222, SLC30A9, CLUH, TOPORS, RC3H2, MIR572, CHEK1, CHAF1B, CNOT6L, CCDC117, CRLF3, PRTG, VTN, NFE2L1, AMZ2, VPS45, FAM201A, ASXL1, FAM199X, SLC38A6, IGHMBP2, MAX, MIR1282, ELOVL2,
TMEM126B, FRYL, VPS16, PSMB7, ITPR2, IFT74, CDC42EP5, LOC100131655, SMARCA4, ENGASE, LINC02875, KMT2C, FOXRED1, NFKB1, LINS1, CAAP1, RNLS, LOC100093631, PCBP1-AS1, UQCC3, RFNG, RHNO1, KCNQ1OT1, KAT5, EIF4EBP3,
NSUN4, EIF4G2, SERF1A, SHMT2, PPIA, FEZ2, ZBED3, PAPOLG, DNAJC9, HLF, ABCC5, GK, SMC4, POU2F1, ADGRL1, TBCCD1, ATP5MC2, IRF2BP2, LOC100506368, RGPD8, SUPT5H, SNX13, ENKD1, MDK, RAB40C,
S100A2, ZCCHC8, ST7L, PTRH1, ADRA1D, LOC100507217, GNAO1-AS1, CYB561, EXTL3, ZBTB21, EDC4, SYNM, NEMP1, DDX60L, RNASE4, NSL1, TGFB2, THG1L, JAK3, ZBTB37, DGUOK, MPND, S100A11, SLC7A5P2, CNEP1R1,
ANKRD12, HS3ST2, HOXC11, STAG1, GBA1, LPP-AS2, RBP1, MIR4322, C12orf57, PUSL1, ARPP19, TSPAN33, AFG3L2, CBX3P2, RERE, TIMM17A, RBBP5, TLK2, ORC5, EIF2AK4, TMBIM1, IFT52, PPP2R3C, POMZP3, SNTA1,
FOS, METTL2B, ACTR5, TKT, TDG, MRPL21, HEXD, LRRC45, RITA1, IL1RAP, BCL2L13, SAMD8, MATCAP2, NR2C1, CBLN2, RBM14-RBM4, SLC25A5-AS1, SPINDOC, FBXO4, MSI2, OSCAR, RUMY2, RAD21-AS1, SPIRE1, GPR152,
KCNE2, MRPS27, FAN1, GOLGA8B, ENPEP, PEX12, PLEKHO1, ATAD3A, ZNF286B, SLC11A2, CABLES1, ZNF496, CLK4, MMS22L, APBB2, NTRK1, NUP133, MAN2B2, EIPR1, NUDT11, DNAAF5, DOCK9, PLEKHG1, SYCP2L, NUDT9,
DGLUCY, ELOVL1, TVP23C, SLC2A1, GPC5, CABIN1, RAB3GAP2, FLII, ARPC5, ST20, AFG2A, TMEM115, NAP1L4, ADAMTS17, GNL3, CHCHD1, HS1BP3, STON1, CSNK1A1, KIAA0232, PIP5K1A, ADNP2, FAM163B, SSR2, ZNF444,
DNAJC14, EPHB4, FGF21, PODXL, TTC19, TP53INP1, DGCR6, CYCS, DAZAP2, TSC1, CNST, SLC2A6, MTRES1, INPP1, TUFM, NIPA1, RFXAP, ASS1, FRMD3, KRT12, TBX18, DNAJC17, VAMP3, SEMA6A, CD2BP2,
RNF44, GPI, IFFO2, PSMD7, SNX17, GFER, PTPRO, NRXN2, EMP3, PLA2G15, DAGLB, FYCO1, CNTD1, PCGF6, TRIM8, PNISR, RAD23A, CCDC191, TRIP10, PAF1, KAT6A, MON2, SLC37A4, CIPC, PPP1R14B,
ZMYM5, ZNF189, HTATSF1, KBTBD7, CIMIP5, MRM1, TIRAP, QSOX2, ANKRD31, TPP2, CES2, TTTY14, SNORD74, RPH3AL, PAFAH1B3, DCBLD2, SNHG32, MTNAP1, LRPPRC, SLC16A11, PHC3, TYW3, RALGAPB, RIPOR1, CAMKK1,
LY6E-DT, MIR1908, FKBP5, NOD1, GATAD2A, HDHD5-AS1, PTGER3, SYNGR1, TLE3, MZT2A, LOC642236, DRAP1, RNF20, HEXA, ASPNAT, ATAD5, NEXN, ZNF182, MINDY2, NUP210L, TCTN3, BICRA, MIR20A, TMEM191A, TMEM39B,
H2BC8, ARPC4-TTLL3, DHRS13, SLC25A4, TRAPPC4, JTB, SHMT1, CLDN12, USP40, ID1, SHC2, ARID3B, NFE2L2, DCAF4, ALG12, SLC10A4, UQCC5, MIER3, TRIM7, SNAR-C2, ZFP69, GLO1, DYNC1H1, PHOSPHO2, ABHD8,
CSNK2A1, EPHA7, QKI, SUN2, MIR1284, FBXL20, CHST12, DSEL, PBX2, MAPT, DTL, COPB2, SLC20A2, RPS17, STAG2, SNORD101, CCDC121, MGRN1, MIR663B, NDUFA3, NIF3L1, ITPK1, OTUD4, FANCC, WNT6,
FBXO5, DUS2, VAMP4, MXD1, TVP23B, COG2, PITPNC1, TSLIG1, PIN1, SLC25A37, FIBP, TEAD3, CCDC144A, PIGB, FAM241A, SRRD, KLHDC10, ARHGAP5-AS1, RAB4A, DDX6, WDR74, MGP, SEC61B, TOR4A, CHCHD5,
UBE2K, HSPA9, EARS2, AMPD2, MIR99AHG, TMEM86A, LOC642846, SETD2, KLF16, FAM225A, ALX4, STX3, DNAJC27, RPL7L1, GNB2, HDAC6, FAM168A, WSB1, WASHC5, GTPBP2, AUTS2, EXOSC1, NOC3L, MANSC1, HCRTR1,
NME6, POLR2I, RANGAP1, LYST, CCDC47, ZEB1-AS1, DDX11, SLF2, MAP3K6, TRIM41, TMEM181, SIL1, RNF123, NRF1, MAVS, H2AZ1, ARMC8, SS18L2, CFAP43, MIR3650, EIF2S3, FAHD2A, CDC25A, GATA6, TJP1,
C11orf96, APBA3, HPRT1, LYRM7, CDCA3, CDH7, KIRREL1, CCND3, PICK1, RTN2, RINT1, MPZL3, CD63, CLPP, SREK1IP1, MTERF1, SLC25A33, INSIG2, DAP3, RBAK, CEND1, EI24, FCGRT, NRAS, RABEPK,
CFAP276, RER1, APOM, INPP4A, SNX16, LHX2, CRNDE, MIIP, HDAC3, TOR1AIP1, CINP, ATP13A2, ZDHHC20, ACADVL, COL24A1, CELF1, DTX2, DGAT2, ENO1, BAK1, LOC648691, ABHD17C, GAB2, LCORL, DYNC1LI1,
DNM3OS, ACTR3C, MATN2, ERO1A, PRAC1, LTBP1, MIR181A2HG, TRADD, RNPS1, ILF3, LYPD1, IMPACT, GRIA2, KRABD3, LENG9, CTSF, RANBP3, SUCLA2, MTMR3, FNIP2, MLLT10, SF1, SLC75A1, ROCK2, ATG4C,
WASHC3, ARSG, PRELID3B, TRMO, CAPN7, SPTBN5, SPESP1, REXO1L2P, MINDY1, FBXO34, ERCC5, MXRA7, LOC284865, DHPS, MTMR2, YKT6, MIR3180-2, ARHGEF18, LUZP6, ABCA5, MTIF2, GFOD3P, SH3BGRL3, LOC283731, KIF13A,
SERTAD1, MIR548D2, BBIP1, SLCO5A1, RPS3A, POFUT1, RAMP1, PDE10A, SMIM29, PAIP2B, UBXN8, TCTA, TACC3, EIF4E2, DLL3, TIMP2, NR4A2, ZFHX4, SCML1, RMRP, FKBP8, PRKAB1, ITGB5, MARCHF5, TPRN,
MIGA2, UBXN6, RBFA, LIMS4, C15orf61, BRAT1, SNCA, AGMO, LOC100289511, MARCHF9, YBX1, IKBKB, PITRM1, LRRC24, TTC23L, SAMTOR, SDHB, MIR3610, HRH3, SNORA80B, TOP2A, DNAAF9, TBC1D24, C9orf72, PRIM2

Link: http://www.ncbi.nlm.nih.gov/gene/93986
